Organism: Mus musculus
Source: Enrichr library ESCAPE
Set type: gene sets from embryonic stem cell studies: binding targets, perturbation responses, interactions and screen hits
Resource: http://www.maayanlab.net/ESCAPE/

Up-regulated or higher (48):
- Map7d3 (MAP7 domain containing 3)
- Or5m5 (olfactory receptor family 5 subfamily M member 5)
- Mt1 (metallothionein 1)
- Mboat1 (membrane bound O-acyltransferase domain containing 1)
- Nr2c1 (nuclear receptor subfamily 2, group C, member 1)
- Ctf1 (cardiotrophin 1)
- Psma8 (proteasome subunit alpha 8)
- Pir (pirin)
- Slc37a1 (solute carrier family 37 (glycerol-3-phosphate transporter), member 1)
- Elmo1 (engulfment and cell motility 1)
- Hhip (Hedgehog-interacting protein)
- Smc1b (structural maintenance of chromosomes 1B)
- A330009N23Rik (RIKEN cDNA A330009N23 gene)
- Pcsk9 (proprotein convertase subtilisin/kexin type 9)
- Ntn1 (netrin 1)
- Napsa (napsin A aspartic peptidase)
- Cabp4 (calcium binding protein 4)
- 9430069I07Rik (RIKEN cDNA 9430069I07 gene)
- Rhox6 (reproductive homeobox 6)
- Cphx1 (cytoplasmic polyadenylated homeobox 1)
- Rragd (Ras-related GTP binding D)
- Krt17 (keratin 17)
- Chmp4b (charged multivesicular body protein 4B)
- Lin28a (lin-28 homolog A)
- Hck (Hck proto-oncogene, Src family tyrosine kinase)
- H2bw2 (H2B.W histone 2)
- 4930519E07Rik (RIKEN cDNA 4930519E07 gene)
- Ceacam14 (CEA cell adhesion molecule 14)
- Opcml (opioid binding protein/cell adhesion molecule-like)
- Apoc4 (apolipoprotein C-IV)
- Srxn1 (sulfiredoxin 1 homolog (S. cerevisiae))
- Ark2c (arkadia (RNF111) C-terminal like ring finger ubiquitin ligase 2C)
- 4930517N10Rik (RIKEN cDNA 4930517N10 gene)
- Adipoq (adiponectin, C1Q and collagen domain containing)
- Mtnr1b (melatonin receptor 1B)
- Gjb3 (gap junction protein, beta 3)
- Tmem144 (transmembrane protein 144)
- Sqstm1 (sequestosome 1)
- Nr0b1 (nuclear receptor subfamily 0, group B, member 1)
- Niban1 (niban apoptosis regulator 1)
- Cyp2s1 (cytochrome P450, family 2, subfamily s, polypeptide 1)
- Nek5 (NIMA (never in mitosis gene a)-related expressed kinase 5)
- Cbr3 (carbonyl reductase 3)
- Aass (aminoadipate-semialdehyde synthase)
- Mat2b (methionine adenosyltransferase 2 non-catalytic beta subunit methionine)
- Strada (STE20-related kinase adaptor alpha)
- Fgf17 (fibroblast growth factor 17)
- Emx2 (empty spiracles homeobox 2)

Down-regulated or lower (186):
Cobl, Chst8, Pax3, Kctd12, 9330179C17Rik, Itgae, Son, Inhbb, Blnk, Col5a2, Tcfl5, Otx2, Efnb3, Edn1, Ddx46, 4632432E15Rik, Tmem191, Acta2, 2210409E12Rik, Col3a1, Esr2, Spink1, Wnt8a, C1qtnf3, Atp1b2,
BC061212, Ube2a, Arg2, Arih2, 4933440N22Rik, Stx3, Ulk4, 1700067A10Rik, Atp1b3, Chchd10, Klk5, Cd3d, Gask1b, 2900001G08Rik, Bcas1os2, Fbxo15, Tmem19, Sp8, Vcl, Klk6, Itpka, Hbegf, Mylpf, C030013G03Rik, RBMY1A1,
Gjc1, Lrp1, Dpp4, Jak3, Ly6a, Cav1, Rell1, Sdcbp, Tmem231, te, Loxl1, Dkk3, Msc, Paqr4, Kifc3, Eras, Obi1, Sgk1, Gfod1, Hoxb3, Bmerb1, Pramel39-ps, D630039A03Rik, Itpk1, Tnnc1,
Il15ra, Ass1, Eps15, Ube2q2, Npl, Icam1, Tmeff1, Cxcl11, Sdf2l1, Tbx3, Fos, 1700057H21Rik, Kcnj16, Tmem64, Adamts20, Slc1a1, Or1j21, Srgap2, Parm1, Cdh11, Fkbp14, Arhgef26, Saxo1, Glipr1, Ddit3,
Gbp2, Sprr2e, Urml, Cd33, Wsb2, Ggta1, Fam81a, Cidea, Ssbp4, Tmem33, Cdh3, Cbln1, Cnga3, Hacd4, Msx2, Igfbp7, Polr1f, Cxcl10, Plxna1, Polr3h, 4930473O22Rik, Mob1b, 2900035J10Rik, Actc1, A2m,
Slitrk5, Ajuba, Lemd3, Defa-rs2, Tex15, Phlda1, 4930509A12Rik, Ccn1, D7Zem2, Serpinh1, Wnt11, Elavl2, Zmpste24, Calcoco2, Pard6g, Sf1, Rbbp6, Fthl17e, Zfp36l1, Slc6a1, Scube2, Zcwpw1, Kdelr3, Trp53inp1, Kyat3,
Lage3, Or1x2, Rab9, Gabarapl2, Jam2, Crtac1, 1700096K18Rik, Ubxn2a, Myom2, Glrx, Nptx2, Kit, Notch4, Prkca, AF067061, Klf4, Lamp2, 1110065P20Rik, Tagln, Letmd1, Grid1, Cnot6, Wapl, Nipa2, Phaf1,
Mrps24, Tnfrsf19, Hoxb2, Arhgef28, Crispld2, Plk5, Cdc42ep3, Phip, Rfx2, Agbl3, Ccl2

Set: NR0B1-19530134
Study: PMID:19530134
